GO term: Isw1 complex
Species: Saccharomyces cerevisiae S288C
Database: Gene Ontology annotations
Description: A protein complex that contains an Isw1 subunit from the ISWI-family of ATPases and acts to modify chromatin structure.
Identifier: GO:0016587
Parent terms: is a ISWI-type complex
Child terms with annotated genes: Isw1a complex (2); Isw1b complex (3)
Aspect: cellular component
Evidence codes: IPI physical interaction

Genes annotated directly (4):
- ISW1 (chromatin-remodeling ATPase ISW1): part of, IPI PMID:12482963
- IOC3 (Ioc3p): part of, IPI PMID:12482963
- IOC2 (Ioc2p): part of, IPI PMID:12482963
- IOC4 (Ioc4p): part of, IPI PMID:12482963
